CTD Gene-Disease Associations
Organism: Homo sapiens
Source: Harmonizome
Disease-gene interactions from manually curated literature

SCAX5 (Spinocerebellar Ataxia, X-Linked 5)
F12 (Hereditary Angioedema Type III)
VAPB (Spinal Muscular Atrophy, Proximal, Adult, Autosomal Dominant)
MYH2 (Inclusion Body Myopathy 3, Autosomal Dominant)
HBB, CR1, FAS, CYP3A4 (Malaria, Falciparum)
DDR2 (Spondylometaepiphyseal Dysplasia, Short Limb-Hand Type)
H3-3A (Giant Cell Tumor of Bone; A bone tumor composed of cellular spindle-cell stroma containing scattered multinucleated giant cells resembling osteoclasts. (Human Phenotype Ontology, HP_0011847))
FGF14 (Nystagmus 4, congenital, autosomal dominant)
LMF1 (Lipase deficiency combined)
SFTPC (Surfactant Metabolism Dysfunction, Pulmonary, 2)
OFC3 (Orofacial Cleft 3)
APP (Cerebral Amyloid Angiopathy, App-Related)
FH (HEREDITARY LEIOMYOMATOSIS AND RENAL CELL CANCER; Hereditary leiomyomatosis and renal cell cancer (HLRCC) is a hereditary cancer syndrome characterized by a predisposition to cutaneous and uterine leiomyomas and, in some families, to renal cell cancer. (Orphanet Rare Disease Ontology, Orphanet_523))
P3H1 (Osteogenesis imperfecta, type VIII)
GM2A (Tay-Sachs Disease, AB Variant; OMIM mapping confirmed by DO. [SN]. (Human Disease Ontology, DOID_4795))
MRX77 (Mental Retardation, X-Linked 77)
MRX53 (Mental Retardation, X-Linked 53)
ABHD12 (Polyneuropathy, Hearing Loss, Ataxia, Retinitis Pigmentosa, And Cataract)
POLG2 (Progressive External Ophthalmoplegia with Mitochondrial DNA Deletions, Autosomal Dominant, 4)
ACTG2 (Visceral Myopathy, Familial)
FGA, FGB, ABCB11 (Afibrinogenemia congenital)
IDDMX (DIABETES MELLITUS, INSULIN-DEPENDENT, X-LINKED, SUSCEPTIBILITY TO)
MRX20 (Mental Retardation, X-Linked 20)
SLC5A5 (Thyroid Dyshormonogenesis 1)
HPV18I2 (HUMAN PAPILLOMAVIRUS TYPE 18 INTEGRATION SITE 2)
TSHR (Hyperthyroidism, Familial Gestational)
CPT2 (Carnitine Palmitoyltransferase II Deficiency, Lethal Neonatal)
STAT6, NAB2 (Solitary Fibrous Tumors)
IBD9 (Inflammatory Bowel Disease 9)
ACRPV (ACROPECTOROVERTEBRAL DYSPLASIA)
